columnar/cuboidal epithelial cell differentiation
Mus musculus, Gene Ontology annotations

The process in which a relatively unspecialized cell acquires specialized features of a columnar/cuboidal epithelial cell. A columnar/cuboidal epithelial cell is a cell usually found in a two dimensional sheet with a free surface. Columnar/cuboidal epithelial cells take on the shape of a column or cube.

Identifier: GO:0002065
Parent terms: is a epithelial cell differentiation
Child terms with annotated genes: columnar/cuboidal epithelial cell development (26); glandular epithelial cell differentiation (21); ameloblast differentiation (7); type II pneumocyte differentiation (8); neuroepithelial cell differentiation (29); intestinal epithelial cell differentiation (28); multi-ciliated epithelial cell differentiation (11)
Aspect: biological process
Evidence codes: IEA electronic annotation

Genes annotated directly (2):
- Il31ra (interleukin 31 receptor A): involved in, IEA
- Il6st (interleukin 6 signal transducer): involved in, IEA

Further genes annotated to more specific terms (94):
- Foxa1 (forkhead box A1)
- Gmnc (geminin coiled-coil domain containing)
- Prdm1 (PR domain containing 1, with ZNF domain)
- Dlx3 (distal-less homeobox 3)
- Prox1 (prospero homeobox 1)
- Cdh1 (cadherin 1)
- Rfx6 (regulatory factor X, 6)
- Rxra (retinoid X receptor alpha)
- C1galt1 (core 1 synthase, glycoprotein-N-acetylgalactosamine 3-beta-galactosyltransferase, 1)
- Ccdc78 (coiled-coil domain containing 78)
- Abl2 (ABL proto-oncogene 2, non-receptor tyrosine kinase)
- Cep63 (centrosomal protein 63)
- Cdh2 (cadherin 2)
- Wdr77 (WD repeat domain 77)
- Pax4 (paired box 4)
- Sox11 (SRY (sex determining region Y)-box 11)
- Ros1 (Ros1 proto-oncogene, receptor tyrosine kinase)
- Mamdc4 (MAM domain containing 4)
- Sav1 (salvador family WW domain containing 1)
- Hoxa5 (homeobox A5)
- Ascl5 (achaete-scute family bHLH transcription factor 5)
- Tmigd1 (transmembrane and immunoglobulin domain containing 1)
- Nkx2-1 (NK2 homeobox 1)
- Insm1 (insulinoma-associated 1)
- Yipf6 (Yip1 domain family, member 6)
- Bmp2 (bone morphogenetic protein 2)
- Wnt11 (WNT family member 11)
- Gsdmc2 (gasdermin C2)
- Bccip (BRCA2 and CDKN1A interacting protein)
- Tigar (Trp53 induced glycolysis regulatory phosphatase)
- Ascl1 (achaete-scute family bHLH transcription factor 1)
- Mir7-1 (microRNA 7-1)
- Src (src proto-oncogene, non-receptor tyrosine kinase)
- Deup1 (deuterosome assembly protein 1)
- Klf5 (Kruppel-like transcription factor 5)
- Sox4 (SRY (sex determining region Y)-box 4)
- Enam (enamelin)
- Aimp2 (aminoacyl tRNA synthetase complex-interacting multifunctional protein 2)
- Wdr72 (WD repeat domain 72)
- Ift80 (intraflagellar transport 80)
- Spdef (SAM pointed domain containing ets transcription factor)
- Pkp1 (plakophilin 1)
- Zfp800 (zinc finger protein 800)
- Hif1a (hypoxia inducible factor 1, alpha subunit)
- Mir7-2 (microRNA 7-2)
- Mir203 (microRNA 203)
- Notch1 (notch 1)
- Cbfa2t2 (CBFA2/RUNX1 translocation partner 2)
- Wnt4 (WNT family member 4)
- Cdx2 (caudal type homeobox 2)
- Plk4 (polo like kinase 4)
- Fgf2 (fibroblast growth factor 2)
- Nfib (nuclear factor I/B)
- Nkx6-3 (NK6 homeobox 3)
- Fndc3b (fibronectin type III domain containing 3B)
- Dspp (dentin sialophosphoprotein)
- Cep152 (centrosomal protein 152)
- Gata6 (GATA binding protein 6)
- Ext1 (exostosin glycosyltransferase 1)
- Tjp1 (tight junction protein 1)
- Emx1 (empty spiracles homeobox 1)
- B9d1 (B9 protein domain 1)
- Yap1 (yes-associated protein 1)
- Smad2 (SMAD family member 2)
- Lef1 (lymphoid enhancer binding factor 1)
- Tgfb1 (transforming growth factor, beta 1)
- Rara (retinoic acid receptor, alpha)
- Nkx3-2 (NK3 homeobox 2)
- Rbbp9 (retinoblastoma binding protein 9, serine hydrolase)
- Ptk6 (PTK6 protein tyrosine kinase 6)
- Fgf8 (fibroblast growth factor 8)
- Abl1 (Abl proto-oncogene 1, non-receptor tyrosine kinase)
- Mir875 (microRNA 875)
- Fgfr2 (fibroblast growth factor receptor 2)
- Dicer1 (dicer 1, ribonuclease type III)
- Fgf10 (fibroblast growth factor 10)
- Mcidas (multiciliate differentiation and DNA synthesis associated cell cycle protein)
- Gata5 (GATA binding protein 5)
- E2f4 (E2F transcription factor 4)
- Ntf5 (neurotrophin 5)
- Gpat4 (glycerol-3-phosphate acyltransferase 4)
- Igf1 (insulin-like growth factor 1)
- Fam20c (FAM20C, golgi associated secretory pathway kinase)
- Tmem231 (transmembrane protein 231)
- Kdm2a (lysine (K)-specific demethylase 2A)
- Trp63 (transformation related protein 63)
- Rarb (retinoic acid receptor, beta)
- Rarg (retinoic acid receptor, gamma)
- Gata4 (GATA binding protein 4)
- Arx (aristaless related homeobox)
- Afdn (afadin, adherens junction formation factor)
- Shroom3 (shroom family member 3)
- Ccno (cyclin O)
- Ttc8 (tetratricopeptide repeat domain 8)
